Set: PMC11732233-mmc1.pdf-135-NR4A2_NR4A2
Species: Homo sapiens
Database: Harmonizome dataset Rummagene Transcription Factor Associations 2026
Study: PMC11732233
Set type: transcription factor
Association: gene-transcription factor associations from automated text-mining of biomedical literature
Measurement: association by text-mining

Genes (47):
ACP1 ADAMTS6 AMACR ATP6V1C1 CDK5RAP3 CHD4 CRHR1 CSF2RA CSTF1 CYB5R1 ETNK1 FEZ1 FGF7 GDF9 HLX HNMT HTR2A HUNK ICAM5 IGH KAT6B KERA KRT6B LILRA6 LRPAP1
MAPRE1 MBNL3 MIF MRPL15 MS4A2 PLCB1 PPP1R14B PPP1R3A RET RPS6 SCRT1 SEPHS2 SFSWAP SHOX2 SLC16A1 SLC25A11 SLC4A1AP SLC6A15 SP110 TTC4 UBE2G2 VAC14
